GO term: regulation of lysosome organization
Species: Mus musculus
Database: Gene Ontology annotations
Description: Any process that modulates the frequency, rate or extent of lysosome organization.
Identifier: GO:1905671
Synonyms: regulation of lysosome organisation
Parent terms: is a regulation of vacuole organization
Regulates: regulates lysosome organization
Child terms with annotated genes: negative regulation of lysosome organization (4); positive regulation of lysosome organization (8)
Aspect: biological process
Evidence codes: IEA electronic annotation; IMP mutant phenotype; ISO sequence orthology; ISS sequence or structural similarity

Genes annotated directly (8):
- Grn (granulin): acts upstream of or within, IMP PMID:28728022
- Laptm4b (lysosomal-associated protein transmembrane 4B): involved in, ISS; ISO
- Mtor (mechanistic target of rapamycin kinase): acts upstream of or within, ISO | involved in, ISS; IEA; ISO
- Spns1 (SPNS lysolipid transporter 1, lysophospholipid): acts upstream of or within, IMP PMID:36161949
- Tfeb (transcription factor EB): involved in, IEA; ISO
- Tmem106b (transmembrane protein 106B): acts upstream of or within, IMP PMID:28728022
- Trex1 (three prime repair exonuclease 1): acts upstream of or within, IMP PMID:23160154
- Ywhaz (tyrosine 3-monooxygenase/tryptophan 5-monooxygenase activation protein, zeta polypeptide): acts upstream of or within, ISO

Further genes annotated to more specific terms (10):
Becn1, Flcn, Fnip1, Gabarap, Igtp, Irgm1, Irgm2, Mcoln1, Ppp3cb, Sting1
